Factor: KLF5 (KLF transcription factor 5) (part 3 of 7)
Species: Homo sapiens
Database: GTRD 20.06
Method: at least one ChIP-seq meta-cluster of the factor in the promoter, -1000 to +100 bp from the transcription start site

Bound genes, continued:
ENSG00000228043, ENSG00000228056, ENSG00000228144, ENSG00000228146, ENSG00000228175, ENSG00000228201, ENSG00000228236, ENSG00000228261, ENSG00000228265, ENSG00000228274, ENSG00000228288, ENSG00000228293, ENSG00000228323, ENSG00000228327, ENSG00000228350, ENSG00000228393, ENSG00000228404, ENSG00000228432, ENSG00000228481, ENSG00000228485, ENSG00000228507, ENSG00000228616, ENSG00000228624, ENSG00000228709, ENSG00000228737,
ENSG00000228782, ENSG00000228791, ENSG00000228801, ENSG00000228816, ENSG00000228839, ENSG00000228903, ENSG00000228917, ENSG00000228962, ENSG00000229112, ENSG00000229143, ENSG00000229155, ENSG00000229167, ENSG00000229204, ENSG00000229291, ENSG00000229299, ENSG00000229325, ENSG00000229334, ENSG00000229388, ENSG00000229401, ENSG00000229473, ENSG00000229539, ENSG00000229559, ENSG00000229582, ENSG00000229647, ENSG00000229666,
ENSG00000229715, ENSG00000229766, ENSG00000229820, ENSG00000229862, ENSG00000229931, ENSG00000229947, ENSG00000229970, ENSG00000230021, ENSG00000230084, ENSG00000230091, ENSG00000230118, ENSG00000230124, ENSG00000230165, ENSG00000230185, ENSG00000230216, ENSG00000230295, ENSG00000230310, ENSG00000230331, ENSG00000230337, ENSG00000230385, ENSG00000230428, ENSG00000230438, ENSG00000230457, ENSG00000230521, ENSG00000230530,
ENSG00000230555, ENSG00000230612, ENSG00000230641, ENSG00000230658, ENSG00000230695, ENSG00000230832, ENSG00000230834, ENSG00000230866, ENSG00000231154, ENSG00000231160, ENSG00000231170, ENSG00000231188, ENSG00000231210, ENSG00000231294, ENSG00000231304, ENSG00000231417, ENSG00000231441, ENSG00000231468, ENSG00000231470, ENSG00000231529, ENSG00000231544, ENSG00000231566, ENSG00000231584, ENSG00000231711, ENSG00000231715,
ENSG00000231770, ENSG00000231793, ENSG00000231802, ENSG00000231840, ENSG00000231856, ENSG00000231881, ENSG00000231920, ENSG00000231991, ENSG00000232022, ENSG00000232065, ENSG00000232098, ENSG00000232104, ENSG00000232142, ENSG00000232202, ENSG00000232238, ENSG00000232298, ENSG00000232352, ENSG00000232354, ENSG00000232412, ENSG00000232445, ENSG00000232480, ENSG00000232504, ENSG00000232518, ENSG00000232624, ENSG00000232725,
ENSG00000232756, ENSG00000232848, ENSG00000232874, ENSG00000232903, ENSG00000232912, ENSG00000233008, ENSG00000233021, ENSG00000233058, ENSG00000233124, ENSG00000233203, ENSG00000233225, ENSG00000233246, ENSG00000233255, ENSG00000233270, ENSG00000233275, ENSG00000233333, ENSG00000233383, ENSG00000233396, ENSG00000233455, ENSG00000233483, ENSG00000233509, ENSG00000233529, ENSG00000233547, ENSG00000233626, ENSG00000233639,
ENSG00000233672, ENSG00000233695, ENSG00000233723, ENSG00000233747, ENSG00000233797, ENSG00000233806, ENSG00000233825, ENSG00000233836, ENSG00000233854, ENSG00000233871, ENSG00000233908, ENSG00000233928, ENSG00000233937, ENSG00000234017, ENSG00000234036, ENSG00000234062, ENSG00000234076, ENSG00000234142, ENSG00000234159, ENSG00000234177, ENSG00000234193, ENSG00000234233, ENSG00000234261, ENSG00000234336, ENSG00000234350,
ENSG00000234494, ENSG00000234509, ENSG00000234556, ENSG00000234678, ENSG00000234685, ENSG00000234689, ENSG00000234690, ENSG00000234695, ENSG00000234699, ENSG00000234721, ENSG00000234775, ENSG00000234928, ENSG00000235010, ENSG00000235013, ENSG00000235021, ENSG00000235042, ENSG00000235058, ENSG00000235079, ENSG00000235084, ENSG00000235151, ENSG00000235159, ENSG00000235214, ENSG00000235237, ENSG00000235280, ENSG00000235354,
ENSG00000235361, ENSG00000235363, ENSG00000235497, ENSG00000235501, ENSG00000235513, ENSG00000235522, ENSG00000235549, ENSG00000235586, ENSG00000235645, ENSG00000235785, ENSG00000235790, ENSG00000235910, ENSG00000235924, ENSG00000235944, ENSG00000236008, ENSG00000236021, ENSG00000236153, ENSG00000236200, ENSG00000236208, ENSG00000236269, ENSG00000236307, ENSG00000236333, ENSG00000236352, ENSG00000236382, ENSG00000236420,
ENSG00000236437, ENSG00000236514, ENSG00000236519, ENSG00000236527, ENSG00000236580, ENSG00000236612, ENSG00000236617, ENSG00000236643, ENSG00000236677, ENSG00000236751, ENSG00000236807, ENSG00000236869, ENSG00000237004, ENSG00000237021, ENSG00000237054, ENSG00000237126, ENSG00000237139, ENSG00000237170, ENSG00000237276, ENSG00000237298, ENSG00000237301, ENSG00000237352, ENSG00000237361, ENSG00000237436, ENSG00000237493,
ENSG00000237517, ENSG00000237557, ENSG00000237601, ENSG00000237753, ENSG00000237775, ENSG00000237784, ENSG00000237786, ENSG00000237854, ENSG00000237863, ENSG00000237879, ENSG00000237938, ENSG00000237945, ENSG00000237978, ENSG00000237980, ENSG00000238045, ENSG00000238058, ENSG00000238072, ENSG00000238123, ENSG00000238164, ENSG00000238166, ENSG00000238221, ENSG00000238242, ENSG00000238266, ENSG00000238279, ENSG00000238287,
ENSG00000238290, ENSG00000238755, ENSG00000239332, ENSG00000239445, ENSG00000239500, ENSG00000239523, ENSG00000239552, ENSG00000239556, ENSG00000239569, ENSG00000239614, ENSG00000239696, ENSG00000239881, ENSG00000239911, ENSG00000239941, ENSG00000239969, ENSG00000239985, ENSG00000240006, ENSG00000240050, ENSG00000240063, ENSG00000240429, ENSG00000240875, ENSG00000241098, ENSG00000241690, ENSG00000241990, ENSG00000242073,
ENSG00000242136, ENSG00000242147, ENSG00000242162, ENSG00000242242, ENSG00000242308, ENSG00000242314, ENSG00000242337, ENSG00000242366, ENSG00000242602, ENSG00000242759, ENSG00000242770, ENSG00000242797, ENSG00000243024, ENSG00000243280, ENSG00000243300, ENSG00000243479, ENSG00000243491, ENSG00000243498, ENSG00000243501, ENSG00000243531, ENSG00000243584, ENSG00000243680, ENSG00000243766, ENSG00000243832, ENSG00000243993,
ENSG00000244036, ENSG00000244167, ENSG00000244239, ENSG00000244300, ENSG00000244358, ENSG00000244513, ENSG00000244541, ENSG00000244560, ENSG00000244573, ENSG00000244619, ENSG00000244627, ENSG00000244649, ENSG00000244879, ENSG00000245059, ENSG00000245261, ENSG00000245281, ENSG00000245322, ENSG00000245330, ENSG00000245468, ENSG00000245526, ENSG00000245552, ENSG00000245694, ENSG00000245750, ENSG00000245904, ENSG00000245910,
ENSG00000245958, ENSG00000245970, ENSG00000246100, ENSG00000246250, ENSG00000246263, ENSG00000246283, ENSG00000246323, ENSG00000246334, ENSG00000246560, ENSG00000246596, ENSG00000246877, ENSG00000246889, ENSG00000246982, ENSG00000247199, ENSG00000247317, ENSG00000247324, ENSG00000247699, ENSG00000247735, ENSG00000247844, ENSG00000248015, ENSG00000248092, ENSG00000248101, ENSG00000248121, ENSG00000248231, ENSG00000248235,
ENSG00000248275, ENSG00000248278, ENSG00000248503, ENSG00000248528, ENSG00000248538, ENSG00000248652, ENSG00000248668, ENSG00000248821, ENSG00000248840, ENSG00000248846, ENSG00000248867, ENSG00000248884, ENSG00000248909, ENSG00000248925, ENSG00000248949, ENSG00000248993, ENSG00000248996, ENSG00000249069, ENSG00000249085, ENSG00000249112, ENSG00000249116, ENSG00000249141, ENSG00000249240, ENSG00000249262, ENSG00000249319,
ENSG00000249333, ENSG00000249345, ENSG00000249421, ENSG00000249494, ENSG00000249540, ENSG00000249572, ENSG00000249590, ENSG00000249599, ENSG00000249650, ENSG00000249673, ENSG00000249679, ENSG00000249740, ENSG00000249745, ENSG00000249774, ENSG00000249846, ENSG00000249898, ENSG00000249967, ENSG00000249996, ENSG00000250061, ENSG00000250159, ENSG00000250174, ENSG00000250222, ENSG00000250247, ENSG00000250264, ENSG00000250282,
ENSG00000250299, ENSG00000250343, ENSG00000250349, ENSG00000250432, ENSG00000250496, ENSG00000250508, ENSG00000250522, ENSG00000250560, ENSG00000250600, ENSG00000250613, ENSG00000250622, ENSG00000250629, ENSG00000250644, ENSG00000250692, ENSG00000250762, ENSG00000250770, ENSG00000250929, ENSG00000250938, ENSG00000251003, ENSG00000251026, ENSG00000251131, ENSG00000251151, ENSG00000251161, ENSG00000251204, ENSG00000251298,
ENSG00000251322, ENSG00000251348, ENSG00000251356, ENSG00000251396, ENSG00000251405, ENSG00000251437, ENSG00000251445, ENSG00000251508, ENSG00000251535, ENSG00000251537, ENSG00000251569, ENSG00000251604, ENSG00000251670, ENSG00000251680, ENSG00000252139, ENSG00000252200, ENSG00000252211, ENSG00000253111, ENSG00000253125, ENSG00000253172, ENSG00000253186, ENSG00000253227, ENSG00000253234, ENSG00000253242, ENSG00000253266,
ENSG00000253320, ENSG00000253330, ENSG00000253348, ENSG00000253390, ENSG00000253395, ENSG00000253445, ENSG00000253477, ENSG00000253549, ENSG00000253552, ENSG00000253553, ENSG00000253582, ENSG00000253603, ENSG00000253615, ENSG00000253618, ENSG00000253660, ENSG00000253666, ENSG00000253669, ENSG00000253688, ENSG00000253695, ENSG00000253720, ENSG00000253784, ENSG00000253852, ENSG00000253882, ENSG00000253917, ENSG00000254010,
ENSG00000254027, ENSG00000254131, ENSG00000254140, ENSG00000254197, ENSG00000254262, ENSG00000254271, ENSG00000254274, ENSG00000254275, ENSG00000254286, ENSG00000254333, ENSG00000254363, ENSG00000254483, ENSG00000254552, ENSG00000254553, ENSG00000254554, ENSG00000254569, ENSG00000254635, ENSG00000254638, ENSG00000254670, ENSG00000254678, ENSG00000254692, ENSG00000254699, ENSG00000254706, ENSG00000254727, ENSG00000254732,
ENSG00000254733, ENSG00000254762, ENSG00000254779, ENSG00000254791, ENSG00000254842, ENSG00000254854, ENSG00000254860, ENSG00000254902, ENSG00000254929, ENSG00000254973, ENSG00000255045, ENSG00000255050, ENSG00000255054, ENSG00000255073, ENSG00000255104, ENSG00000255121, ENSG00000255136, ENSG00000255139, ENSG00000255144, ENSG00000255145, ENSG00000255159, ENSG00000255182, ENSG00000255198, ENSG00000255234, ENSG00000255236,
ENSG00000255254, ENSG00000255292, ENSG00000255296, ENSG00000255308, ENSG00000255326, ENSG00000255339, ENSG00000255432, ENSG00000255439, ENSG00000255471, ENSG00000255507, ENSG00000255508, ENSG00000255513, ENSG00000255517, ENSG00000255552, ENSG00000255568, ENSG00000255585, ENSG00000255606, ENSG00000255663, ENSG00000255730, ENSG00000255823, ENSG00000255835, ENSG00000255872, ENSG00000255921, ENSG00000255966, ENSG00000255968,
ENSG00000255992, ENSG00000256004, ENSG00000256007, ENSG00000256028, ENSG00000256030, ENSG00000256035, ENSG00000256073, ENSG00000256098, ENSG00000256100, ENSG00000256151, ENSG00000256155, ENSG00000256164, ENSG00000256176, ENSG00000256206, ENSG00000256221, ENSG00000256248, ENSG00000256276, ENSG00000256377, ENSG00000256407, ENSG00000256417, ENSG00000256448, ENSG00000256500, ENSG00000256514, ENSG00000256566, ENSG00000256591,
ENSG00000256594, ENSG00000256632, ENSG00000256633, ENSG00000256646, ENSG00000256721, ENSG00000256725, ENSG00000256742, ENSG00000256825, ENSG00000256861, ENSG00000256950, ENSG00000256966, ENSG00000256982, ENSG00000257052, ENSG00000257135, ENSG00000257155, ENSG00000257221, ENSG00000257252, ENSG00000257303, ENSG00000257327, ENSG00000257341, ENSG00000257355, ENSG00000257379, ENSG00000257433, ENSG00000257488, ENSG00000257489,
ENSG00000257512, ENSG00000257520, ENSG00000257622, ENSG00000257680, ENSG00000257767, ENSG00000257800, ENSG00000257830, ENSG00000257839, ENSG00000257921, ENSG00000257951, ENSG00000258017, ENSG00000258101, ENSG00000258120, ENSG00000258130, ENSG00000258175, ENSG00000258179, ENSG00000258186, ENSG00000258256, ENSG00000258285, ENSG00000258311, ENSG00000258325, ENSG00000258384, ENSG00000258402, ENSG00000258404, ENSG00000258446,
ENSG00000258457, ENSG00000258465, ENSG00000258469, ENSG00000258474, ENSG00000258504, ENSG00000258529, ENSG00000258539, ENSG00000258568, ENSG00000258569, ENSG00000258620, ENSG00000258623, ENSG00000258633, ENSG00000258647, ENSG00000258653, ENSG00000258655, ENSG00000258658, ENSG00000258674, ENSG00000258677, ENSG00000258689, ENSG00000258691, ENSG00000258704, ENSG00000258711, ENSG00000258728, ENSG00000258748, ENSG00000258754,
ENSG00000258774, ENSG00000258777, ENSG00000258790, ENSG00000258793, ENSG00000258881, ENSG00000258924, ENSG00000258957, ENSG00000258982, ENSG00000258999, ENSG00000259003, ENSG00000259053, ENSG00000259054, ENSG00000259059, ENSG00000259066, ENSG00000259080, ENSG00000259088, ENSG00000259098, ENSG00000259115, ENSG00000259132, ENSG00000259164, ENSG00000259171, ENSG00000259215, ENSG00000259228, ENSG00000259242, ENSG00000259251,
ENSG00000259265, ENSG00000259275, ENSG00000259280, ENSG00000259316, ENSG00000259319, ENSG00000259341, ENSG00000259347, ENSG00000259349, ENSG00000259350, ENSG00000259354, ENSG00000259372, ENSG00000259375, ENSG00000259380, ENSG00000259424, ENSG00000259425, ENSG00000259461, ENSG00000259466, ENSG00000259467, ENSG00000259522, ENSG00000259532, ENSG00000259562, ENSG00000259577, ENSG00000259579, ENSG00000259595, ENSG00000259621,
ENSG00000259641, ENSG00000259655, ENSG00000259685, ENSG00000259687, ENSG00000259692, ENSG00000259702, ENSG00000259717, ENSG00000259753, ENSG00000259784, ENSG00000259786, ENSG00000259788, ENSG00000259826, ENSG00000259827, ENSG00000259867, ENSG00000259910, ENSG00000259943, ENSG00000259984, ENSG00000260000, ENSG00000260007, ENSG00000260018, ENSG00000260081, ENSG00000260093, ENSG00000260101, ENSG00000260148, ENSG00000260156,
ENSG00000260170, ENSG00000260173, ENSG00000260186, ENSG00000260213, ENSG00000260219, ENSG00000260233, ENSG00000260274, ENSG00000260281, ENSG00000260282, ENSG00000260285, ENSG00000260328, ENSG00000260338, ENSG00000260342, ENSG00000260352, ENSG00000260404, ENSG00000260430, ENSG00000260443, ENSG00000260475, ENSG00000260488, ENSG00000260493, ENSG00000260498, ENSG00000260519, ENSG00000260526, ENSG00000260537, ENSG00000260549,
ENSG00000260565, ENSG00000260572, ENSG00000260576, ENSG00000260608, ENSG00000260641, ENSG00000260657, ENSG00000260669, ENSG00000260714, ENSG00000260729, ENSG00000260735, ENSG00000260742, ENSG00000260774, ENSG00000260776, ENSG00000260778, ENSG00000260782, ENSG00000260795, ENSG00000260806, ENSG00000260874, ENSG00000260899, ENSG00000260908, ENSG00000260924, ENSG00000260927, ENSG00000260976, ENSG00000260992, ENSG00000261029,
ENSG00000261067, ENSG00000261071, ENSG00000261147, ENSG00000261202, ENSG00000261215, ENSG00000261220, ENSG00000261226, ENSG00000261227, ENSG00000261235, ENSG00000261242, ENSG00000261303, ENSG00000261348, ENSG00000261349, ENSG00000261420, ENSG00000261423, ENSG00000261427, ENSG00000261431, ENSG00000261437, ENSG00000261458, ENSG00000261459, ENSG00000261471, ENSG00000261485, ENSG00000261487, ENSG00000261514, ENSG00000261553,
ENSG00000261575, ENSG00000261595, ENSG00000261606, ENSG00000261717, ENSG00000261725, ENSG00000261759, ENSG00000261804, ENSG00000261832, ENSG00000261863, ENSG00000261884, ENSG00000261886, ENSG00000262001, ENSG00000262067, ENSG00000262099, ENSG00000262294, ENSG00000262302, ENSG00000262304, ENSG00000262481, ENSG00000262587, ENSG00000262633, ENSG00000262651, ENSG00000262660, ENSG00000262691, ENSG00000262703, ENSG00000262728,
ENSG00000262831, ENSG00000262879, ENSG00000262962, ENSG00000263020, ENSG00000263063, ENSG00000263082, ENSG00000263212, ENSG00000263293, ENSG00000263307, ENSG00000263370, ENSG00000263396, ENSG00000263620, ENSG00000263627, ENSG00000263709, ENSG00000263809, ENSG00000263884, ENSG00000263917, ENSG00000263934, ENSG00000263963, ENSG00000264057, ENSG00000264070, ENSG00000264148, ENSG00000264187, ENSG00000264193, ENSG00000264300,
ENSG00000264443, ENSG00000264488, ENSG00000264538, ENSG00000264545, ENSG00000264589, ENSG00000264668, ENSG00000264772, ENSG00000264914, ENSG00000264920, ENSG00000265008, ENSG00000265028, ENSG00000265257, ENSG00000265342, ENSG00000265451, ENSG00000265758, ENSG00000265818, ENSG00000265888, ENSG00000266013, ENSG00000266155, ENSG00000266202, ENSG00000266304, ENSG00000266441, ENSG00000266473, ENSG00000266673, ENSG00000266824,
ENSG00000266865, ENSG00000266904, ENSG00000266929, ENSG00000266933, ENSG00000266950, ENSG00000266959, ENSG00000266969, ENSG00000266981, ENSG00000267001, ENSG00000267002, ENSG00000267036, ENSG00000267047, ENSG00000267059, ENSG00000267097, ENSG00000267110, ENSG00000267120, ENSG00000267121, ENSG00000267125, ENSG00000267140, ENSG00000267147, ENSG00000267173, ENSG00000267174, ENSG00000267179, ENSG00000267188, ENSG00000267261,
ENSG00000267264, ENSG00000267268, ENSG00000267278, ENSG00000267280, ENSG00000267282, ENSG00000267299, ENSG00000267312, ENSG00000267314, ENSG00000267321, ENSG00000267322, ENSG00000267325, ENSG00000267332, ENSG00000267334, ENSG00000267340, ENSG00000267346, ENSG00000267348, ENSG00000267360, ENSG00000267375, ENSG00000267385, ENSG00000267395, ENSG00000267416, ENSG00000267432, ENSG00000267446, ENSG00000267452, ENSG00000267475,
ENSG00000267477, ENSG00000267506, ENSG00000267512, ENSG00000267530, ENSG00000267532, ENSG00000267552, ENSG00000267561, ENSG00000267591, ENSG00000267598, ENSG00000267618, ENSG00000267642, ENSG00000267662, ENSG00000267676, ENSG00000267685, ENSG00000267699, ENSG00000267737, ENSG00000267740, ENSG00000267750, ENSG00000267751, ENSG00000267778, ENSG00000267827, ENSG00000267852, ENSG00000267858, ENSG00000267881, ENSG00000267905,
ENSG00000267952, ENSG00000268061, ENSG00000268133, ENSG00000268163, ENSG00000268173, ENSG00000268186, ENSG00000268230, ENSG00000268266, ENSG00000268364, ENSG00000268400, ENSG00000268505, ENSG00000268510, ENSG00000268643, ENSG00000268669, ENSG00000268744, ENSG00000268750, ENSG00000268790, ENSG00000268858, ENSG00000268870, ENSG00000268889, ENSG00000269026, ENSG00000269038, ENSG00000269054, ENSG00000269107, ENSG00000269139,
ENSG00000269145, ENSG00000269172, ENSG00000269181, ENSG00000269303, ENSG00000269307, ENSG00000269388, ENSG00000269403, ENSG00000269476, ENSG00000269514, ENSG00000269533, ENSG00000269549, ENSG00000269590, ENSG00000269646, ENSG00000269755, ENSG00000269859, ENSG00000269896, ENSG00000269921, ENSG00000269961, ENSG00000270008, ENSG00000270024, ENSG00000270069, ENSG00000270136, ENSG00000270149, ENSG00000270177, ENSG00000270249,
ENSG00000270269, ENSG00000270299, ENSG00000270316, ENSG00000270332, ENSG00000270344, ENSG00000270412, ENSG00000270419, ENSG00000270433, ENSG00000270441, ENSG00000270500, ENSG00000270504, ENSG00000270507, ENSG00000270604, ENSG00000270607, ENSG00000270673, ENSG00000270694, ENSG00000270705, ENSG00000270761, ENSG00000270775, ENSG00000270876, ENSG00000270982, ENSG00000271022, ENSG00000271040, ENSG00000271099, ENSG00000271119,
ENSG00000271192, ENSG00000271200, ENSG00000271220, ENSG00000271267, ENSG00000271335, ENSG00000271343, ENSG00000271361, ENSG00000271380, ENSG00000271395, ENSG00000271430, ENSG00000271474, ENSG00000271495, ENSG00000271500, ENSG00000271509, ENSG00000271538, ENSG00000271544, ENSG00000271576, ENSG00000271581, ENSG00000271631, ENSG00000271698, ENSG00000271707, ENSG00000271714, ENSG00000271727, ENSG00000271741, ENSG00000271784,
ENSG00000271849, ENSG00000271853, ENSG00000271855, ENSG00000271857, ENSG00000271880, ENSG00000271888, ENSG00000271918, ENSG00000271938, ENSG00000271949, ENSG00000271980, ENSG00000271991, ENSG00000272057, ENSG00000272068, ENSG00000272078, ENSG00000272081, ENSG00000272086, ENSG00000272104, ENSG00000272146, ENSG00000272162, ENSG00000272170, ENSG00000272172, ENSG00000272192, ENSG00000272195, ENSG00000272205, ENSG00000272250,
ENSG00000272259, ENSG00000272269, ENSG00000272273, ENSG00000272277, ENSG00000272346, ENSG00000272384, ENSG00000272410, ENSG00000272438, ENSG00000272459, ENSG00000272502, ENSG00000272508, ENSG00000272523, ENSG00000272524, ENSG00000272525, ENSG00000272556, ENSG00000272562, ENSG00000272617, ENSG00000272645, ENSG00000272647, ENSG00000272657, ENSG00000272662, ENSG00000272663, ENSG00000272677, ENSG00000272679, ENSG00000272692,
ENSG00000272693, ENSG00000272721, ENSG00000272734, ENSG00000272741, ENSG00000272752, ENSG00000272762, ENSG00000272772, ENSG00000272822, ENSG00000272853, ENSG00000272869, ENSG00000272888, ENSG00000272894, ENSG00000272896, ENSG00000272916, ENSG00000272921, ENSG00000272931, ENSG00000272933, ENSG00000272967, ENSG00000272969, ENSG00000272980, ENSG00000272989, ENSG00000272994, ENSG00000273004, ENSG00000273015, ENSG00000273025,
ENSG00000273046, ENSG00000273049, ENSG00000273062, ENSG00000273084, ENSG00000273088, ENSG00000273106, ENSG00000273129, ENSG00000273154, ENSG00000273155, ENSG00000273179, ENSG00000273184, ENSG00000273189, ENSG00000273217, ENSG00000273249, ENSG00000273269, ENSG00000273270, ENSG00000273297, ENSG00000273331, ENSG00000273340, ENSG00000273341, ENSG00000273345, ENSG00000273432, ENSG00000273472, ENSG00000273537, ENSG00000273571,
ENSG00000273596, ENSG00000273654, ENSG00000273674, ENSG00000273677, ENSG00000273724, ENSG00000273734, ENSG00000273750, ENSG00000273784, ENSG00000273796, ENSG00000273812, ENSG00000273961, ENSG00000273998, ENSG00000274086, ENSG00000274259, ENSG00000274293, ENSG00000274322, ENSG00000274396, ENSG00000274430, ENSG00000274481, ENSG00000274500, ENSG00000274547, ENSG00000274605, ENSG00000274748, ENSG00000274760, ENSG00000274775,
ENSG00000274798, ENSG00000274836, ENSG00000274864, ENSG00000274874, ENSG00000274915, ENSG00000274922, ENSG00000274934, ENSG00000275038, ENSG00000275198, ENSG00000275294, ENSG00000275387, ENSG00000275395, ENSG00000275437, ENSG00000275468, ENSG00000275515, ENSG00000275559, ENSG00000275589, ENSG00000275630, ENSG00000275645, ENSG00000275646, ENSG00000275674, ENSG00000275688, ENSG00000275693, ENSG00000276087, ENSG00000276089,
ENSG00000276116, ENSG00000276185, ENSG00000276302, ENSG00000276418, ENSG00000276496, ENSG00000276528, ENSG00000276576, ENSG00000276609, ENSG00000276670, ENSG00000276680, ENSG00000276771, ENSG00000276784, ENSG00000276805, ENSG00000276991, ENSG00000277013, ENSG00000277035, ENSG00000277072, ENSG00000277108, ENSG00000277112, ENSG00000277142, ENSG00000277188, ENSG00000277269, ENSG00000277320, ENSG00000277324, ENSG00000277444,
ENSG00000277460, ENSG00000277465, ENSG00000277502, ENSG00000277511, ENSG00000277524, ENSG00000277542, ENSG00000277553, ENSG00000277563, ENSG00000277602, ENSG00000277653, ENSG00000277694, ENSG00000277718, ENSG00000277782, ENSG00000277830, ENSG00000277922, ENSG00000277986, ENSG00000277994, ENSG00000278013, ENSG00000278020, ENSG00000278041, ENSG00000278050, ENSG00000278144, ENSG00000278324, ENSG00000278333, ENSG00000278334,
ENSG00000278388, ENSG00000278404, ENSG00000278419, ENSG00000278513, ENSG00000278592, ENSG00000278773, ENSG00000278822, ENSG00000278922, ENSG00000278952, ENSG00000278963, ENSG00000278966, ENSG00000278969, ENSG00000278982, ENSG00000278991, ENSG00000278998, ENSG00000279005, ENSG00000279022, ENSG00000279029, ENSG00000279035, ENSG00000279048, ENSG00000279063, ENSG00000279086, ENSG00000279114, ENSG00000279140, ENSG00000279161,
ENSG00000279164, ENSG00000279173, ENSG00000279174, ENSG00000279193, ENSG00000279198, ENSG00000279212, ENSG00000279218, ENSG00000279227, ENSG00000279250, ENSG00000279253, ENSG00000279254, ENSG00000279255, ENSG00000279257, ENSG00000279259, ENSG00000279283, ENSG00000279306, ENSG00000279320, ENSG00000279322, ENSG00000279329, ENSG00000279362, ENSG00000279378, ENSG00000279407, ENSG00000279410, ENSG00000279422, ENSG00000279430,
ENSG00000279431, ENSG00000279441, ENSG00000279446, ENSG00000279472, ENSG00000279491, ENSG00000279526, ENSG00000279539, ENSG00000279569, ENSG00000279581, ENSG00000279584, ENSG00000279590, ENSG00000279591, ENSG00000279601, ENSG00000279602, ENSG00000279605, ENSG00000279610, ENSG00000279613, ENSG00000279641, ENSG00000279660, ENSG00000279673, ENSG00000279691, ENSG00000279692, ENSG00000279742, ENSG00000279744, ENSG00000279753,
ENSG00000279799, ENSG00000279815, ENSG00000279827, ENSG00000279840, ENSG00000279852, ENSG00000279859, ENSG00000279865, ENSG00000279886, ENSG00000279901, ENSG00000279908, ENSG00000279935, ENSG00000279986, ENSG00000279988, ENSG00000280022, ENSG00000280032, ENSG00000280040, ENSG00000280042, ENSG00000280046, ENSG00000280060, ENSG00000280129, ENSG00000280132, ENSG00000280138, ENSG00000280152, ENSG00000280161, ENSG00000280177,
ENSG00000280186, ENSG00000280187, ENSG00000280194, ENSG00000280211, ENSG00000280212, ENSG00000280217, ENSG00000280233, ENSG00000280247, ENSG00000280248, ENSG00000280265, ENSG00000280277, ENSG00000280281, ENSG00000280299, ENSG00000280303, ENSG00000280311, ENSG00000280326, ENSG00000280331, ENSG00000280351, ENSG00000280354, ENSG00000280359, ENSG00000280362, ENSG00000280365, ENSG00000280367, ENSG00000280417, ENSG00000280426,
ENSG00000280429, ENSG00000280435, ENSG00000280440, ENSG00000280453, ENSG00000280530, ENSG00000280571, ENSG00000280607, ENSG00000280671, ENSG00000280717, ENSG00000280734, ENSG00000280778, ENSG00000280890, ENSG00000280893, ENSG00000280916, ENSG00000280987, ENSG00000280991, ENSG00000281010, ENSG00000281039, ENSG00000281126, ENSG00000281311, ENSG00000281348, ENSG00000281501, ENSG00000281676, ENSG00000281880, ENSG00000282278,
ENSG00000282381, ENSG00000282413, ENSG00000282527, ENSG00000282682, ENSG00000282718, ENSG00000282827, ENSG00000282836, ENSG00000282840, ENSG00000282870, ENSG00000282897, ENSG00000282907, ENSG00000282933, ENSG00000282988, ENSG00000282995, ENSG00000282996, ENSG00000283064, ENSG00000283142, ENSG00000283143, ENSG00000283155, ENSG00000283156, ENSG00000283189, ENSG00000283196, ENSG00000283201, ENSG00000283208, ENSG00000283224
